# abnormal tadpole morphology

Organism: Xenopus laevis
Source: Xenbase phenotype annotations

Any unspecified morphological anomaly of the tadpole, such as, for example, abnormal shape or colour.

Genes whose perturbation gives this phenotype (2):
- fgfr1.S (fibroblast growth factor receptor 1 S homeolog): mRNA injection PMID:12533793
- fgfr1.L (fibroblast growth factor receptor 1 L homeolog): mRNA injection PMID:12533793

Identifier: XPO:0141505
Synonyms: abnormal morphology of tadpole
